Organism: Homo sapiens
Source: Rat Genome Database disease ontology annotations
Evidence codes: IAGP association of genotype and phenotype

Genes annotated directly (1):
- ARL6 (ARF like GTPase 6): IAGP from OMIM; IAGP from ClinVar PMID:15258860; IAGP from ClinVar PMID:17160889; 4 more

Disease: retinitis pigmentosa 55
A retinitis pigmentosa that has material basis in mutation in the ARL6 gene on chromosome 3q11.2.
Identifier: DOID:0110370
Synonyms: RP55
Parent terms: is a retinitis pigmentosa
